# Immunoglobulin-like fold

Organism: Homo sapiens
Source: Harmonizome dataset InterPro Predicted Protein Domain Annotations
Set type: protein domain
Association: protein-protein domain associations by sequence similarity to domain signatures
Measurement: association by computational motif search

Genes (649):
MCAM, LRFN1, CNTFR, OBSCN, ICAM3, CAMTA1, NFATC1, FSD2, LRIT1, EPHA2, PTPRZ1, BTN2A2, DSCAML1, MDGA2, FCRL5, ADAMTSL1, EXOC2, MYLK, ICAM2, FGFR2, SEMA7A, THY1, MST1R, IL33R, ADAMTSL3,
KIR2DL2, EGFLAM, TIE1, NEXN, POGLUT2, FCAR, IZUMO1, PLXNC1, CEACAM21, F11R, CD96, SGCA, FLT4, PSG4, IL9R, FCAMR, NRCAM, IGLON5, HEPACAM2, VSIG2, MILR1, TGM7, PDGFRA, IL1R1, IFNLR1,
NPTN, PILRB, CD3D, AGER, FSTL5, CTLA4, ALPK2, IGF1R, VSIR, TARM1, LRRN4, TGM2, JAM2, HHLA2, KIR3DS1, TRIM42, EPHA1, TRIM9, FCRL3, IL20RB, COL7A1, MADCAM1, NRG2, HLA-DRA, CNTN2,
PLXNB1, LAIR2, PSG11, PSG8, IL31RA, MXRA8, DAG1, KIR2DS2, CD58, TRIM45, CADM3, FNDC11, TNR, IL2RG, SDK2, INSRR, TNC, IL12B, FCRL6, FSTL4, CRLF3, CD1A, CEACAM5, PTPRB, MYBPHL,
IGSF8, LRRC24, TREML1, CD1B, ATF7IP, BOC, HAPLN3, TEK, MFAP3L, TGM6, CNTN6, LINGO1, CD200R1L, FNDC3B, EPHB6, HLA-G, A1BG, MXRA5, FSD1L, RBPJL, LRIG3, TMIGD1, CD244, CEACAM8, TGM3,
KIR2DS3, IL20RA, TRIM67, ESAM, IL11RA, HCFC2, IL4R, POGLUT3, HLA-DRB5, CEACAM1, ABI3BP, ADGRF5, HAPLN4, HAVCR1, FCGR1A, NDNF, FCRL4, CD8A, CEACAM20, HLA-F, IL1RAP, LILRA2, IL13RA1, MICB, EPHA10,
CD80, PSG2, PDCD1, MYOM3, LRRN2, CRLF1, FGFR3, CD276, SCN1B, SCN2B, LILRA3, AXL, C19orf38, PECAM1, TREM2, IGDCC4, LRFN2, JAML, LAG3, IGSF10, CLMP, CNTN3, IL12RB1, MYOM2, EPHA8,
ANTXRL, AMIGO2, SIRPD, IL10RB, FLNA, SIGLEC12, FNDC5, SIGIRR, MET, PRLR, CD47, ZPBP, PLXNA4, LINGO3, EPHB1, MID2, KALRN, BCAM, FLRT2, EPHA4, EPHB4, AREL1, CD3E, IGSF11, CD300LD,
PTPRU, SIGLEC15, SIGLEC14, GPCPD1, SIGLEC8, TRIM2, PHYHIPL, RELB, TGM4, AMIGO1, TTN, EBI3, LOC100509457, PTGFRN, VSIG10L, LILRA1, TIGIT, IL21R, PTPRF, SIGLEC7, VSIG4, LRRN1, IGSF21, ISLR2, LINGO4,
KIR2DS1, NEGR1, HLA-C, MPZ, SIGLECL1, CD300LF, FNDC1, CSF2RA, CD4, ICAM5, CD300LB, KIR2DL3, EPHA7, ROBO2, LSAMP, IGFN1, FNDC3A, NCAM1, PKHD1, ALPK3, BTNL2, CD101, TMIGD2, NEO1, PILRA,
PVR, IL22RA1, CD3G, IL3RA, LRRC4C, ILDR1, NOMO2, SPEG, MUSK, CEACAM3, PTK7, FSD1, SEMA4G, LILRB3, SIGLEC5, HLA-B, F3, LRFN4, NCAN, GHR, SEMA3C, PSG1, CADM2, DCC, HLA-DOA,
NTRK3, VSIG1, SEMA3B, SIGLEC9, MYPN, CD160, CNTN5, PXDNL, PLXNB2, GBE1, FCGRT, VCAN, EBF2, BTN3A3, FNDC7, BTNL8, IGDCC3, CHL1, VSTM2L, NECTIN3, MYOT, MOG, LEPR, CD79B, PTPRS,
PKHD1L1, KAZALD1, RBPJ, COL14A1, NCR2, CADM1, MYBPC2, IGLL1, IGSF6, BTNL9, CD86, FCRL2, CD300LG, EBF1, ASTN1, VSTM2B, EBF3, MPL, PTPRO, PLXND1, IL36R, SNED1, IL1RAPL2, PTPRD, CEACAM19,
HLA-DRB1, VSTM5, OSMR, TRIM71, ROBO1, NFATC4, HMCN1, FCMR, RIMBP3, WFIKKN1, IL6R, MPZL2, PTPRT, KIR3DL3, SIRPB1, UNC5B, IL10RA, EPHA6, MPZL1, FGFR1, KIR2DL1, IGFBPL1, CD83, KIRREL2, FLNB,
LIFR, CD84, PALLD, IL1RAPL1, FCRLA, KIR2DS4, CXADR, CD28, ROBO3, CD300E, LILRA4, CRLF2, TAPBP, CILP2, NTRK2, LY6G6F, SDK1, CD2, VSTM2A, SEMA4C, SIGLEC1, SEMA4D, PSG5, BTN3A1, NCR1,
B2M, MYBPC1, FGFRL1, SCN3B, PRTG, SIRPA, RIMBP3C, PSG6, CCDC141, CD300A, TREML2, MYBPC3, LILRA5, LY9, HCFC1, CD1E, FCGR2A, HLA-DMB, PIGR, LILRB1, FCGR1BP, BSG, IL6ST, RIMBP3B, AZGP1,
BTNL3, LRIT3, BTN3A2, PLXNA1, KIRREL3, NFKB1, FNDC8, CNTN1, HLA-DPB1, USH2A, FCGR3A, HLA-DPA1, CNTN4, CADM4, HLA-DQB1, PDGFRB, CD1C, SLAMF7, PSG3, HAVCR2, PTPRG, CRTAM, NFAT5, VCAM1, IL23R,
LILRB5, TREM1, ITGB4, NFKB2, EMB, COL20A1, CSF3R, TNXB, LRRN3, PSG7, MYOM1, VTCN1, NCR3LG1, CSF1R, WFIKKN2, MFAP3, IL13RA2, REL, MPZL3, FLT3, RIMBP2, EPOR, IGSF1, TGM5, NECTIN1,
GP6, CSF2RB, FCGR2B, SIRPB2, PHYHIP, IGFBP7, EPHA5, ISLR, MID1, EPHB3, IGSF9B, LSR, IFNAR2, MALT1, CD22, KIR3DL2, SEMA3G, LRRN4CL, LOC102723996, FLT1, CD274, IGSF9, FN1, CILP, CDON,
NTM, FCGR2C, IL2RB, EPB42, UNC5A, CD33, HLA-E, MERTK, KIT, CD7, ICAM4, IL18R1, HFE, SLAMF6, ICAM1, IFNGR2, HLA-DQA2, SLAMF9, ROR1, NOMO1, PSG9, IL12RB2, FCRLB, CD300C, CD200R1,
SEMA3D, MICA, AMIGO3, TNN, LILRB4, LRIG1, NFATC3, ROR2, ERMAP, ANOS1, ILDR2, COL12A1, TGM1, IGSF5, NPHS1, IGSF22, COL6A3, UNC5C, IL18RAP, JAM3, PTPRC, CD226, CD1D, PLXNA2, TYRO3,
NECTIN4, STBD1, SEMA3F, FCRL1, MR1, EPM2A, CD8B, PDGFRL, IFNAR1, CD200, KIRREL1, LRIG2, ADGRA2, KIR2DL4, OSCAR, TRIM36, IGSF3, HLA-A, PLXNA3, PTPRK, IFNGR1, VSTM1, ADGRA3, HAPLN1, NCAM2,
CD48, LOC102725035, TRIO, BTN1A1, LRRC4, SORL1, POMGNT2, CD79A, VWA1, LRFN3, FCGR3B, CEACAM6, ROS1, SIGLEC10, F13A1, CD19, FCER1A, PTPRM, MAG, PAPLN, ANKFN1, BTLA, FLRT1, KIR3DL1, LRRC4B,
CEACAM4, INSR, NTRK1, IL5RA, UNC5D, BCAN, FANK1, NECTIN2, TRIM3, TAPBPL, HLA-DRB4, CEACAM16, VSIG10, HLA-DRB3, LINGO2, MYCBP2, PDCD1LG2, CEACAM7, IL7R, IGSF23, VSTM4, TRIM46, FNDC4, FGFR4, LRFN5,
VASN, IL22RA2, KDR, EPHB2, PTPRJ, LAIR1, SEMA3A, NCR3, RELA, NRG1, ROBO4, IL1R2, CMYA5, TIMD4, OBSL1, PLXNB3, EPHA3, SIGLEC6, TMEM25, TREML4, NFATC2, FLNC, EBF4, SNHG28, DSCAM,
HSPG2, NFASC, MDGA1, OPCML, NOMO3, HAPLN2, IGLL5, VPREB3, IL27RA, MMP23B, PXDN, SCN4B, HLA-DOB, ALCAM, HLA-DQB2, MYBPH, SIGLEC11, L1CAM, HEPACAM, SIRPG, LRIT2, BTN2A1, GPA33, VPREB1

Link: https://www.ebi.ac.uk/interpro/entry/IPR013783
